Gene set: Energy Intake
Species: Homo sapiens
Database: Enrichr library PhenGenI Association 2021
Set type: genes mapped to variants associated with a trait
Resource: https://www.ncbi.nlm.nih.gov/gap/phegeni

Genes (123):
- SNORD3P3 (small nucleolar RNA, C/D box 3 pseudogene 3)
- ADCY2 (adenylate cyclase 2)
- TSBP1 (testis expressed basic protein 1)
- CDH10 (cadherin 10)
- ARHGAP15 (Rho GTPase activating protein 15)
- AFAP1L1 (actin filament associated protein 1 like 1)
- WDR11-DT (WDR11 divergent transcript)
- DCTD (dCMP deaminase)
- DAOA (D-amino acid oxidase activator)
- LOC101928487 (uncharacterized LOC101928487)
- QTMAN (queuosine-tRNA mannosyltransferase)
- RPL26P13 (ribosomal protein L26 pseudogene 13)
- IZUMO1 (izumo sperm-oocyte fusion 1)
- TANK (TRAF family member associated NFKB activator)
- INSC (INSC spindle orientation adaptor protein)
- PTPRD (protein tyrosine phosphatase receptor type D)
- SMYD2 (SET and MYND domain containing 2)
- BDP1 (BDP1 general transcription factor IIIB subunit)
- UNC5C (unc-5 netrin receptor C)
- STIM2 (stromal interaction molecule 2)
- AGGF1P4 (angiogenic factor with G-patch and FHA domains 1 pseudogene 4)
- HECW1 (HECT, C2 and WW domain containing E3 ubiquitin protein ligase 1)
- ZNF585B (zinc finger protein 585B)
- ERICH5 (glutamate rich 5)
- DENND3 (DENN domain containing 3)
- TENM2 (teneurin transmembrane protein 2)
- SMIM20 (small integral membrane protein 20)
- MCPH1 (microcephalin 1)
- SSTR4 (somatostatin receptor 4)
- AHCYP3 (adenosylhomocysteinase pseudogene 3)
- LINC00343 (long independently transcribed non-coding RNA 343)
- PROX1 (prospero homeobox 1)
- RPS3AP17 (RPS3A pseudogene 17)
- FYB2 (FYN binding protein 2)
- LRIG3 (leucine rich repeats and immunoglobulin like domains 3)
- NFE2L3 (NFE2 like bZIP transcription factor 3)
- MIAT (myocardial infarction associated transcript)
- PHTF2 (putative homeodomain transcription factor 2)
- POM121L13P (POM121 transmembrane nucleoporin like 13, pseudogene)
- GAPDHP68 (glyceraldehyde 3 phosphate dehydrogenase pseudogene 68)
- LOC101929492 (uncharacterized LOC101929492)
- PRKD1 (protein kinase D1)
- B3GALT1 (beta-1,3-galactosyltransferase 1)
- DDX60L (DExD/H-box 60 like)
- ANKRD33B (ankyrin repeat domain 33B)
- MYO1B (myosin IB)
- RPL23AP54 (ribosomal protein L23a pseudogene 54)
- LOC100507053 (uncharacterized LOC100507053)
- ME2P1 (malic enzyme 2 pseudogene 1)
- DBI (diazepam binding inhibitor, acyl-CoA binding protein)
- RPS23P3 (ribosomal protein S23 pseudogene 3)
- ANKAR (ankyrin and armadillo repeat containing)
- IFI16 (interferon gamma inducible protein 16)
- CENPC (centromere protein C)
- DCLK1 (doublecortin like kinase 1)
- POM121C (POM121 transmembrane nucleoporin C)
- LINC00824 (long independently transcribed non-coding RNA 824)
- RNA5SP264 (RNA, 5S ribosomal pseudogene 264)
- TMEM182 (transmembrane protein 182)
- RNU7-51P (RNA, U7 small nuclear 51 pseudogene)
- RPL23P10 (ribosomal protein L23 pseudogene 10)
- MIR4532
- RPAP3 (RNA polymerase II associated protein 3)
- ENSAP2 (endosulfine alpha pseudogene 2)
- RBPJ (recombination signal binding protein for immunoglobulin kappa J region)
- PRECSIT (p53 regulated carcinoma associated Stat3 activating long intergenic non-protein coding transcript)
- NIN (ninein)
- RPL9P19 (ribosomal protein L9 pseudogene 19)
- MSNP1 (moesin pseudogene 1)
- ISCA2P1 (iron-sulfur cluster assembly 2 pseudogene 1)
- DLG2 (discs large MAGUK scaffold protein 2)
- ADH5 (alcohol dehydrogenase 5 (class III), chi polypeptide)
- LOC101928436
- RNA5SP176 (RNA, 5S ribosomal pseudogene 176)
- DMRT1 (doublesex and mab-3 related transcription factor 1)
- ZBTB9 (zinc finger and BTB domain containing 9)
- LEMD2 (LEM domain nuclear envelope protein 2)
- CYB5AP4 (cytochrome b5 type A pseudogene 4)
- TMEM229B (transmembrane protein 229B)
- RPL21P103 (ribosomal protein L21 pseudogene 103)
- LNPK (lunapark, ER junction formation factor)
- KCTD15 (potassium channel tetramerization domain containing 15)
- FTO (FTO alpha-ketoglutarate dependent dioxygenase)
- MIR4786 (microRNA 4786)
- ABHD12B (abhydrolase domain containing 12B)
- RLN3 (relaxin 3)
- BCL11A (BCL11 transcription factor A)
- TMEM37 (transmembrane protein 37)
- LOC101927414 (uncharacterized LOC101927414)
- RPS6P24 (ribosomal protein S6 pseudogene 24)
- FUT1 (fucosyltransferase 1 (H blood group))
- CCDC69 (coiled-coil domain containing 69)
- BAK1 (BCL2 antagonist/killer 1)
- MIR4785 (microRNA 4785)
- MRPS36P5 (mitochondrial ribosomal protein S36 pseudogene 5)
- RPS4XP20 (ribosomal protein S4X pseudogene 20)
- LOC102723654 (uncharacterized LOC102723654)
- KIRREL1 (kirre like nephrin family adhesion molecule 1)
- PCDH7 (protocadherin 7)
- RIDA (reactive intermediate imine deaminase A)
- MIR4494 (microRNA 4494)
- PDK1P1 (pyruvate dehydrogenase kinase 1 pseudogene 1)
- LOC401040
- PTPRN2 (protein tyrosine phosphatase receptor type N2)
- ARPC2 (actin related protein 2/3 complex subunit 2)
- MIR1208 (microRNA 1208)
- RPL21P107 (ribosomal protein L21 pseudogene 107)
- METTL15 (methyltransferase 15, mitochondrial 12S rRNA N4-cytidine)
- EXTL2P1 (exostosin like glycosyltransferase 2 pseudogene 1)
- RPL30P14 (ribosomal protein L30 pseudogene 14)
- SOX6 (SRY-box transcription factor 6)
- RAB6A (RAB6A, member RAS oncogene family)
- LSM6P1 (LSM6 homolog, U6 small nuclear RNA and mRNA degradation associated pseudogene 1)
- RPS27P21 (ribosomal protein S27 pseudogene 21)
- MIR924HG (MIR924 host gene)
- DAP (death associated protein)
- FGF21 (fibroblast growth factor 21)
- SYT1 (synaptotagmin 1)
- MRPL48 (mitochondrial ribosomal protein L48)
- MIR148A (microRNA 148a)
- MTUS2 (microtubule associated scaffold protein 2)
- HSPD1P19 (heat shock protein family D (Hsp60) member 1 pseudogene 19)
- RARRES2P8 (retinoic acid receptor responder 2 pseudogene 8)
